# 500 genes down-regulated by SARS-CoV-2 in human Caco2 cells at 24h from GSE148729

Organism: Homo sapiens
Source: Enrichr library COVID-19 Related Gene Sets 2021
Set type: gene sets from coronavirus studies: infection signatures, host interactors and screen hits
Resource: https://maayanlab.cloud/covid19/

Genes (490):
A2M, ABCA2, ABCB6, ABCC3, ABHD15, ABHD2, ABHD4, ACAA1, ACAA2, ACBD4, ACCS, ACE2, ACO1, ACSF2, ACVR1B, ADAM22, ADH5, ADH6, ADI1, AFP, AGR2, AGT, AHSG, AK4, AKAP7,
AKR1A1, AKR1C1, AKR1C2, AKR1C3, ALB, ALDH18A1, ALDH1A1, ALDH3B1, ALDH6A1, ALPK2, AMACR, AMN, AMOT, ANAPC16, ANO9, ANXA4, ANXA9, AP1M1, APLP2, APOA1, APOB, APOBEC3B, APOBEC3C, APOC3, APOE,
APOH, ARHGEF10L, ARID3A, ARL15, ARL6IP1, ARMCX3, ARRB1, ASRGL1, ATF6B, ATP1A1, ATP6V0E2, B2M, B4GALNT2, BBS2, BCAM, BEX3, BNIP3L, C1QTNF6, C3, C4B, C4BPA, CA8, CABLES2, CADM1, CALM3,
CALML4, CALR, CARHSP1, CCL15, CCNG1, CCNG2, CD63, CD9, CDH17, CDHR5, CDK18, CDSN, CDX2, CEBPA, CFB, CFTR, CKB, CLDN3, CLDN7, CLN3, CLSTN2, CMAS, CNNM3, CNPPD1, COL27A1,
COL2A1, COL4A1, COL5A2, COL6A1, COPB2, COPG1, CORO1B, COX8A, CPN1, CPNE1, CPT2, CRAT, CREG1, CROT, CRYL1, CTSB, CTSH, CTSV, CYP27A1, CYP2R1, D2HGDH, DAPK1, DAZAP2, DCAF11, DCAF7,
DDC, DDR1, DGAT1, DHCR24, DHFR, DHRS11, DHRS7, DHTKD1, DNAJC15, DNPH1, DPP4, DTX4, DUSP9, EBP, ECH1, EEF1A1, EHHADH, EIF2AK1, EPHX2, EPS8L2, EPSTI1, ERAP1, ERBB2, ERBB3, ERP29,
ESPN, ETFA, ETFB, EXOC3L4, F10, FABP1, FAM114A1, FAM151A, FAM20C, FBXO2, FCGRT, FGA, FGB, FGD3, FGFR2, FGFR3, FGG, FITM2, FRAS1, FTH1, FZD4, G0S2, GALM, GANAB, GBA1,
GCNT1, GGH, GGT1, GJB1, GLTPD2, GLUD1, GLUL, GLYCTK, GM2A, GNS, GPAA1, GPC3, GPC5, GPD1, GPR160, GPR161, GPT2, GRN, GSN, GSTA1, GSTA2, GSTK1, GSTP1, GUCY2C, GYG2,
H6PD, HAAO, HACD3, HACL1, HACL2, HADHB, HAPLN3, HAUS4, HAVCR1, HDAC10, HEPH, HERC6, HFE, HGD, HGSNAT, HIC2, HMGCS1, HMGCS2, HNF4A, HSD17B11, HSD17B14, HSD17B4, HSD3B1, HTT, IDH1,
IGF2, IL17RE, ING4, KCNJ8, KDELR2, KIF20A, KIF26B, KLC4, KLHDC2, KLHL13, KNG1, KREMEN1, KRT20, LAMA1, LAMA3, LAMTOR4, LDHB, LGALS2, LGALS3, LRP1, LRP2, LRRC75B, LY6E, LYPD6, MAGED1,
MAGED2, MAN2B1, MAN2B2, MANSC1, MAVS, MEGF8, MEP1A, MFGE8, MGMT, MKRN2OS, MMP11, MPC2, MTMR4, MUC3A, MVD, MXD4, MYH14, NBR1, NCAPD2, NDRG1, NDST1, NDUFV1, NECAB3, NECTIN1, NEU1,
NEU4, NHERF1, NIPSNAP1, NKX1-2, NOL4L, NPTXR, NR2F2, NRP2, NTN4, NYNRIN, OAT, OBSL1, OPN3, ORM2, ORMDL3, OS9, P2RY2, P2RY6, PAK1, PAM, PAPSS2, PAQR8, PBX1, PBXIP1, PCED1A,
PCYOX1, PCYT1B, PDZK1, PDZRN3, PEPD, PFKL, PGK1, PGM1, PHEX, PHGDH, PHYHIPL, PI3, PI4K2B, PIGU, PLA2G12B, PLEKHB2, PLEKHG6, PLPP1, PLS3, PLXNC1, PMF1, PMM1, PNKD, POLR2J2, PRKACA,
PRODH, PRR15L, PRSS35, PRSS8, PRUNE1, PSAP, PSMA2, PSME1, PSPH, PTPA, PXMP4, QPRT, RAB11FIP3, RAB11FIP4, RAB15, RAB5B, RALGPS1, RASL11A, RBBP8NL, RBL2, RBM47, RBP4, REEP1, REEP6, RETSAT,
RGN, RPN2, RRM1, RUMY3, RXRA, S100A10, S100A14, SAP30L, SAT2, SCARB2, SCGN, SCLY, SCP2, SCRN2, SDC2, SDHD, SELENBP1, SEMA4G, SEMA6C, SEPHS2, SERINC5, SERPINA1, SERPINA6, SERPINF2, SESN1,
SFXN5, SHANK3, SKP2, SLC11A2, SLC1A1, SLC1A3, SLC25A1, SLC25A42, SLC26A1, SLC26A2, SLC27A2, SLC29A4, SLC2A11, SLC35B3, SLC37A1, SLC37A4, SLC38A10, SLC39A14, SLC39A5, SLC39A7, SLC3A1, SLC40A1, SLC44A3, SLC6A6, SLC75A1,
SLC7A7, SLCO2B1, SLX1B, SMIM14, SMLR1, SMTNL2, SMUG1, SND1, SNTB1, SOAT2, SORL1, SORT1, SPDYE5, SPINK1, SPON1, SPPL2B, SPTLC3, SRC, SREBF2, ST14, ST6GAL1, STARD10, STS, SUCLG1, SULT1C2,
SULT1C4, SULT2A1, TAGLN2, TBX4, TDP2, TDRD7, TF, TFF1, TFF3, THRA, TIMP2, TJP3, TM7SF2, TMBIM1, TMBIM6, TMC4, TMEM106C, TMEM129, TMEM141, TMEM14A, TMEM164, TMEM187, TMEM200A, TMEM205, TMEM230,
TMEM37, TMEM45B, TMEM50A, TMEM59, TMEM9, TMPRSS2, TMT1A, TPD52L1, TPP1, TRAM1, TRIM29, TSPAN1, TSPAN13, TSPAN3, TSPAN8, TSPYL1, TSR2, TTR, UBB, UGDH, UGT1A6, UGT2A3, UGT2B7, UQCRC1, UQCRFS1,
USH1C, USP5, VAV3, VIL1, VILL, VTN, WBP1, WDR6, WLS, XPNPEP2, ZBED1, ZG16, ZMYM3, ZNF395, ZNF488

Study: GSE148729
